WZ4002
Homo sapiens, Probes & Drugs

Targets (22):
- ALK (ALK receptor tyrosine kinase): biochemical pActivity 6.26
- PLK4 (polo like kinase 4): biochemical pActivity 7.0
- BTK (Bruton tyrosine kinase): inhibitor; biochemical pActivity 7.37
- BLK (BLK proto-oncogene, Src family tyrosine kinase): inhibitor; biochemical pActivity 6.7; cellular pActivity 6.12
- ERBB4 (erb-b2 receptor tyrosine kinase 4): inhibitor; biochemical pActivity 7.55
- NUAK2 (NUAK family kinase 2): biochemical pActivity 8.0
- FLT3 (fms related receptor tyrosine kinase 3): biochemical pActivity 7.48
- IGF1R (insulin like growth factor 1 receptor): cellular pActivity 5.89
- NUAK1 (NUAK family kinase 1): inhibitor; biochemical pActivity 7.04
- CTSC (cathepsin C): covalent; biochemical pActivity 5.68; cellular pActivity 5.68
- EGFR (epidermal growth factor receptor): inhibitor; covalent; biochemical pActivity 7.34; cellular pActivity 7.34
- DCLK3 (doublecortin like kinase 3): biochemical pActivity 6.04
- EIF2AK4 (eukaryotic translation initiation factor 2 alpha kinase 4): biochemical pActivity 6.85
- INSR (insulin receptor): cellular pActivity 5.92
- JAK3 (Janus kinase 3): biochemical pActivity 6.82; cellular pActivity 5.55
- JAK2 (Janus kinase 2): cellular pActivity 5.42
- GAK (cyclin G associated kinase): biochemical pActivity 7.04
- ITK (IL2 inducible T cell kinase): inhibitor; biochemical pActivity 7.37
- ABL1 (ABL proto-oncogene 1, non-receptor tyrosine kinase): cellular pActivity 4.9
- BMX (BMX non-receptor tyrosine kinase): cellular pActivity 7.32
- EML4 (EMAP like 4): cellular pActivity 5.2
- PTK2 (protein tyrosine kinase 2): biochemical pActivity 7.11
